Organism: Homo sapiens
Source: miEAA, miRPathDB GO Biological process mature

microRNAs (8):
- hsa-miR-1-3p
- hsa-miR-1296-5p
- hsa-miR-142-3p
- hsa-miR-193b-3p
- hsa-miR-195-5p
- hsa-miR-376c-3p
- hsa-miR-503-5p
- hsa-miR-548ad-3p

microRNA set: endoplasmic reticulum to Golgi vesicle-mediated transport
